Set: Increased Startle Reflex (MP:0001488)
Species: Mus musculus
Database: Enrichr library KOMP2 Mouse Phenotypes 2022
Set type: genes associated with a phenotype
Resource: https://www.mousephenotype.org/

Genes (278):
Abcb4, Abcc5, Abhd15, Acbd3, Afap1l2, Ajap1, Aldh3a2, Anxa6, Ap1s3, Ap4e1, Arrb1, Arsj, Arvcf, Ascc3, Atf7, Atp6v0d1, Atp8a1, Atxn7, Bahd1, Bcl2l15, Becn1, Bex2, Bfsp1, Boc, Brix1,
Brms1, Brpf1, Btbd2, Cacnb4, Cant1, Capn5, Cartpt, Ccnt1, Cct3, Cd22, Cd84, Cdc123, Cdc37, Cdk13, Cdkn2aip, Cgas, Chrm4, Chrna9, Chst12, Churc1, Cldn11, Clk1, Clk2, Clptm1, Col11a2,
Col5a1, Colec12, Cops4, Cpe, Crtc1, Ctnnb1, Cttnbp2nl, Cyb5d2, Cyp7a1, Dach1, Dagla, Dbnl, Dcph1, Ddx52, Dgkk, Dhx30, Dis3, Dnaaf2, Dnaja1, Dnajb11, Drg2, Dusp7, Dym, E2f3, Ebf1,
Eftud2, Elmod1, Enpep, Epb41l1, Epb41l5, Ephx1, Esrra, F2rl1, Fam161a, Fam43a, Farp1, Fbxo11, Fbxo41, Fgf9, Ficd, Fkbp10, Fkbp1b, Fpgs, Frmd5, Gar1, Gins4, Gna11, Gnas, Gnptg, Golga5,
Grhl2, Grhl3, Grin2b, Gsta3, Gsta4, Gsto1, H2az1, H6pd, Hbp1, Herpud2, Hgsnat, Hint1, Hmbs, Htra1, Iffo2, Ifit3, Ift81, Il1a, Iqgap2, Itgb1, Itk, Jakmip2, Jmjd6, Kcnj10, Kcnj12,
Kif1b, Kpna4, Lama1, Laptm4b, Lclat1, Lhx1, Limk2, Llgl2, Lnpk, Lrrc41, Mapk6, Marchf7, Mat2a, Pcm1, Mboat1, Mcf2l, Mecom, Meis1, Miga1, Mipep, Mob2, Moxd1, Msh5, Mtarc2, Mtmr14,
Mybbp1a, Naaladl2, Ncor2, Nfatc3, Ngfr, Nhs, Nipsnap1, Nlk, Myc, Nol8, Nolc1, Notch1, Npas3, Npc1, Nr1d2, Nr1h4, Nr3c2, Nr6a1, Nsd3, Nufip2, Nyap1, Oplah, Id3, Ostf1, Otoa,
Pacs2, Paqr6, Parl, Parvb, Peak1, Phldb2, Phlpp2, Phykpl, Pkig, Pkn2, Plekha5, Plscr1, Pmel, Ppargc1a, Ppil1, Ppy, Prkg1, Prpsap2, Psen1, Pspc1, Ptpra, Rab10, Rab5a, Rab5b, Rbfox3,
Rcc1l, Rell1, Rgl1, Rilpl1, Rnaseh2a, Rpe65, Rprd1b, Rps26, Ryk, Ryr2, Sack1g, Sarnp, Secisbp2l, Sema3f, Sema5b, Senp7, Septin8, Serf2, Setdb1, Setdb2, Sfrp2, Sgip1, Sgsh, Shh, Sirt6,
Slc25a10, Slc4a10, Slc5a5, Slc8a3, Slc9d1, Snap23, Sox13, Spg11, Spin1, Spryd3, Spta1, Ss18, Ssbp2, Stambp, Stim2, Strap, Sufu, Susd6, Syncrip, Tap1, Tdrkh, Thra, Timp4, Tmem255b, Tmem72,
Tmub2, Tnfaip1, Tnks2, Tpm1, Trpc3, Ttll1, Ube2a, Ube2h, Ube2j2, Ube2m, Ube2o, Ubl7, Ubn1, Uchl1, Vat1l, Vdac1, Vps13b, Wbp1l, Wbp2, Wtap, Xylb, Yipf1, Zbtb12, Zbtb24, Zbtb5,
Zfp69, Zfp91, Zmym2
